# H3K36me3_MCF-7_hg19_1

Organism: Homo sapiens
Source: Harmonizome dataset ENCODE Transcription Factor Binding Site Profiles
Set type: transcription factor binding site profile
Association: gene-transcription factor binding site profile associations by binding of transcription factor near transcription start site of gene in cell line
Measurement: transcription factor DNA-binding by ChIP-seq

Genes (812):
ABCA10, ABCB6, ABHD16B, ABT1, ACKR4, ADAMTS13, ADNP, ADPRHL1, AGER, AHRR, ALDOC, AMH, AMIGO3, ANGPTL7, ANGPTL8, ANKRD23, ANKRD30BL, AOC2, AP2M1, ARF6, ARHGAP30, ARHGAP35, ASMT, ATF4, ATP6V0B,
ATXN7, AURKAP1, B4GALT2, BACE1-AS, BAZ2A, BICDL3P, BNIPL, BRD1, BRD9, BSCL2, C10orf95, C18orf32, C1orf226, C20orf204, C6orf62, CAD, CALML4, CASKIN2, CATSPER4, CATSPERQ, CCDC125, CCDC17, CCDC89, CCDC97, CD68,
CDH24, CDIPT, CDK4, CELSR2, CFAP141, CFAP44, CHD1, CHD2, CHML, CIDEB, CIRBP-AS1, CITED2, CLASRP, CLDN15, CNOT12, CPSF7, CROCCP2, CRTC2, CSAD, CSKMT, CSNK1D, CSTF2T, CUL7, CYCSP52, DDAH2,
DDI2, DDIT4, DDX41, DDX56, DELE1, DENND4B, DGCR11, DKFZP586I1420, DNAH3, DNAJB14, DND1, DOK3, DPH3P1, DPM2, DQX1, DSCAM-AS1, DVL2, DYRK1B, EBLN2, ECM1, ECT2, EDC4, EEF1A1, EEF1G, EFCAB12,
EIF3I, EIF4EBP3, EPN1, EPPK1, ERCC3, EXOSC6, FAM131A, FAM174C, FARP2, FASTKD2, FAU, FBRS, FBXL6, FBXO22-AS1, FBXW4P1, FBXW5, FCER1G, FERMT3, FLJ23867, FTH1P3, FUBP3, FZD5, GABARAP, GALNT4, GATA3,
GDI1, GDPD3, GET4, GFUS, GIGYF1, GMPPB, GNB5, GNL3, GPAA1, GPN2, GPR21, GPT, GPX1, GRAMD2A, GZF1, H4C9, HACL1, HIF1A-AS2, HLA-E, HMCES, HNRNPU, HPS1, HSH2D, HYPK, IDH3B,
IFFO1, IGFLR1, IK, IKBKG, IMPDH2, INE1, INPP5E, IPO4, IQCK, IQCN, IRF9, ISCA2, ITGA10, IZUMO1, JMJD8, JRK, KAT14, KAT5, KAT8, KBTBD4, KCNK7, KCNRG, KDM6B, KHDC4, KPNA2,
KRT10-AS1, KRTCAP3, LAG3, LARP4B, LCOR, LEAP2, LENG9, LGALS8-AS1, LHB, LIME1, LINC00852, LINC03124, LOC100128361, LOC100129034, LOC100129046, LOC100130357, LOC100130705, LOC100272217, LOC100288778, LOC100505658, LOC100506314, LOC100506321, LOC100506548, LOC100507577, LOC284009,
LOC401320, LOC641367, LOC644961, LOC728024, LOC729603, LRRC73, LRRN4CL, LTB4R, LTV1, MAB21L2, MAF1, MAMDC4, MCCD1, MCM9, MDH1B, MGC16142, MIF, MIR103A1, MIR103B1, MIR106B, MIR107, MIR1178, MIR1204, MIR1207, MIR1224,
MIR1226, MIR1229, MIR1234, MIR1236, MIR1238, MIR1248, MIR125A, MIR1266, MIR1276, MIR1278, MIR1279, MIR1282, MIR1291, MIR1304, MIR1306, MIR141, MIR144, MIR1469, MIR1539, MIR15B, MIR16-2, MIR1914, MIR21, MIR22, MIR23A,
MIR23AHG, MIR23B, MIR24-1, MIR24-2, MIR25, MIR26A2, MIR26B, MIR27A, MIR27B, MIR302A, MIR302B, MIR302C, MIR302D, MIR3064, MIR3074, MIR30B, MIR30C1, MIR30E, MIR3127, MIR3130-1, MIR3130-2, MIR3136, MIR3138, MIR3146, MIR3162,
MIR3177, MIR3187, MIR3192, MIR32, MIR324, MIR328, MIR339, MIR33A, MIR33B, MIR34A, MIR3609, MIR3614, MIR3618, MIR3620, MIR3654, MIR3655, MIR3658, MIR3662, MIR367, MIR374A, MIR3918, MIR3940, MIR4292, MIR4305, MIR4326,
MIR4426, MIR4429, MIR4446, MIR4461, MIR4467, MIR4498, MIR4517, MIR451A, MIR451B, MIR4530, MIR4633, MIR4639, MIR4644, MIR4647, MIR4648, MIR4653, MIR4654, MIR4656, MIR4658, MIR4664, MIR4668, MIR4680, MIR4685, MIR4688, MIR4690,
MIR4691, MIR4700, MIR4701, MIR4706, MIR4709, MIR4712, MIR4720, MIR4721, MIR4722, MIR4723, MIR4730, MIR4732, MIR4737, MIR4742, MIR4745, MIR4748, MIR4758, MIR4760, MIR4775, MIR4784, MIR4797, MIR4800, MIR4804, MIR489, MIR5047,
MIR545, MIR548K, MIR555, MIR556, MIR558, MIR559, MIR590, MIR593, MIR600, MIR600HG, MIR602, MIR612, MIR614, MIR621, MIR623, MIR629, MIR630, MIR645, MIR647, MIR653, MIR661, MIR671, MIR877, MIR922, MIR93,
MIR937, MIR938, MIR939, MIR941-1, MIR941-2, MIR941-3, MIR941-4, MIR942, MIR943, MIR98, MIRLET7A1, MIRLET7D, MIRLET7F1, MIRLET7F2, MIRLET7G, MLPH, MRI1, MROH6, MRPL15, MRPL20, MRPL24, MRPL36, MRPL49, MRPL55, MRPS21,
MRPS26, MSH4, MTRNR2L3, MVP, MZB1, NAPRT, NAT14, NAXE, NBPF10, NCKIPSD, NDUFA2, NDUFS3, NGDN, NKIRAS1, NMD3, NPPA-AS1, NRN1L, NT5C, NUP210L, NUP37, OAZ3, OCLM, OGG1, OLFML3, ORMDL2,
P2RY11, P2RY12, PA2G4P4, PABPC1L, PAQR6, PARP2, PCDHGC4, PCDHGC5, PCGF1, PCNX3, PCYT2, PDF, PGBD3, PHB1, PHF23, PHLPP2, PHPT1, PIGC, PIK3C2B, PLEKHA6, PLXNA1, PNMA1, POFUT4, POLG, POP5,
POTEKP, PPAN, PPAN-P2RY11, PPIEL, PPIL6, PPP1R15A, PPP1R35, PPP4R2, PRAG1, PRELID1, PRO0611, PRPF6, PRSS53, PSMB6, PSMD2, PTPRA, PTPRCAP, RAB22A, RAD23A, RBM15, RBM23, RBM4B, RBM5-AS1, RBM8A, RC3H1,
RCCD1, RILP, RING1, RIPK1, RIT1, RNASEH2C, RNF181, ROCK1P1, RPL10, RPL11, RPL13, RPL14, RPL15, RPL29, RPL35A, RPL38, RPL6, RPL7, RPLP0, RPS10, RPS10-NUDT3, RPS5, RPS9, RPSA, RSKR,
SACK1H, SAMD1, SAP25, SCARNA10, SCARNA11, SCARNA12, SCARNA15, SCARNA16, SCARNA20, SCARNA21, SCARNA22, SCARNA27, SCARNA3, SCARNA4, SCARNA5, SCARNA6, SCARNA7, SCARNA8, SCARNA9L, SDHAF2, SEC61A1, SECISBP2, SELENOH, SERINC4, SETDB1,
SETX, SGPL1, SHARPIN, SIPA1, SLC20A1, SLC25A11, SLC25A5, SLC25A5-AS1, SLC27A3, SLC2A4RG, SLC35H1, SLC50A1, SLC52A2, SLC9A3-OT1, SMIM7, SMPD2, SMPD4, SNAPC4, SNHG7, SNORA1, SNORA10, SNORA11, SNORA12, SNORA15, SNORA16A,
SNORA16B, SNORA17A, SNORA17B, SNORA18, SNORA19, SNORA20, SNORA22, SNORA23, SNORA25, SNORA27, SNORA29, SNORA2A, SNORA2B, SNORA2C, SNORA30, SNORA31, SNORA32, SNORA33, SNORA36A, SNORA38, SNORA38B, SNORA3A, SNORA3B, SNORA4, SNORA40,
SNORA41, SNORA44, SNORA46, SNORA48, SNORA49, SNORA50A, SNORA51, SNORA52, SNORA53, SNORA54, SNORA55, SNORA56, SNORA57, SNORA5A, SNORA5B, SNORA5C, SNORA6, SNORA61, SNORA62, SNORA63, SNORA64, SNORA65, SNORA66, SNORA67, SNORA68,
SNORA69, SNORA70, SNORA70D, SNORA71A, SNORA71B, SNORA71C, SNORA72, SNORA74B, SNORA75, SNORA79, SNORA7B, SNORA8, SNORA80A, SNORA80E, SNORA81, SNORA9, SNORD10, SNORD100, SNORD102, SNORD103A, SNORD103B, SNORD103C, SNORD105, SNORD105B, SNORD11,
SNORD110, SNORD111, SNORD111B, SNORD117, SNORD119, SNORD11B, SNORD12, SNORD121A, SNORD121B, SNORD126, SNORD127, SNORD12B, SNORD12C, SNORD138, SNORD15B, SNORD18B, SNORD18C, SNORD19, SNORD19B, SNORD1A, SNORD1B, SNORD20, SNORD21, SNORD22, SNORD23,
SNORD24, SNORD28, SNORD29, SNORD30, SNORD31, SNORD32A, SNORD33, SNORD34, SNORD35A, SNORD35B, SNORD36A, SNORD36B, SNORD36C, SNORD37, SNORD38A, SNORD38B, SNORD41, SNORD42A, SNORD44, SNORD45B, SNORD46, SNORD47, SNORD4A, SNORD4B, SNORD5,
SNORD51, SNORD52, SNORD53, SNORD54, SNORD56, SNORD57, SNORD58A, SNORD58B, SNORD58C, SNORD59B, SNORD6, SNORD61, SNORD62A, SNORD62B, SNORD63, SNORD65, SNORD66, SNORD67, SNORD68, SNORD69, SNORD70, SNORD71, SNORD73A, SNORD76, SNORD77,
SNORD78, SNORD79, SNORD8, SNORD80, SNORD81, SNORD82, SNORD83A, SNORD83B, SNORD86, SNORD87, SNORD88A, SNORD88B, SNORD88C, SNORD89, SNORD9, SNORD90, SNORD91A, SNORD91B, SNORD92, SNORD94, SNORD97, SNORD98, SNORD99, SNRNP200, SOX15,
SPACA6, SPATA32, SPATA46, SPHAR, SRCAP, SRRT, SSBP1, STPG4, STYX, SUMO1P3, SUMO4, SUPT16H, SURF1, SURF2, SYCE1L, TAF4, TAF7, TANC2, TARDBP, TCF20, TET3, THBS1, TLCD1, TLCD2, TMEM120A,
TMEM183A, TMEM183BP, TMEM230, TMEM234, TMEM81, TMEM88, TMOD4, TONSL, TPT1, TRAPPC14, TRAPPC5, TREX1, TRPV1, TSPYL5, TSSC4, TSSK4, TSTD1, TTLL3, TUBA1B, TUBB4B, TUBGCP6, TXNRD3, TYK2, TYRO3P, UBC,
UBE2C, UBE2S, UBL4A, UCP2, UNC119, UQCC2, UTP14C, VAMP2, VAPB, VCP, VPS39, WDR55, WDR73, WDR97, WFIKKN1, XBP1, YJEFN3, YPEL3, ZBED6, ZBTB24, ZBTB3, ZC3H12A, ZFP36, ZIC1, ZMAT2,
ZNF211, ZNF281, ZNF383, ZNF513, ZNF544, ZNF567, ZNF581, ZNF609, ZNF654, ZNF768, ZNHIT2, ZPR1
